Organism: Homo sapiens
Source: Harmonizome dataset CCLE Cell Line Proteomics
Set type: cell line
Association: gene-cell line associations by differential expression of genes across cell lines
Measurement: protein expression by mass spectrometry

Genes (368):
NDUFS5, CTH, RABEPK, CPQ, ZNF622, SRGAP1, CYBRD1, LPIN1, SSH2, FADS1, APRT, CPNE7, MAP1S, WWC3, PIN1, UFC1, SEPTIN5, HGH1, RNF181, DMAP1, RELCH, CCDC12, BRCA2, CSTB, RGL2,
TAF8, COPS8, RASEF, SMG8, ESAM, MYO9B, PLEKHM2, SKP1, NAA38, CLDN6, HYAL1, RAVER2, ELL, COPS3, GEMIN2, SPARC, IRS2, ERG28, PCBP2, IPO4, NECTIN4, TRMT10C, SNX11, TBC1D9B, TPM4,
TFE3, TRAPPC6A, COMMD7, RPA1, UBE2N, UBAP2L, GLO1, EEF1A2, CEP350, DPCD, ELF3, HPRT1, GAS6, FABP6, BHMT, ZNF639, TBCA, NBAS, NSMCE3, DDX39B, MYH9, USP48, RAB43, BRD8, EPPK1,
MSRB3, MRNIP, NDUFS3, GABPB1, CD33, EIF2B2, DNAJC14, FOSL2, SLC25A21, STARD3, KLF16, SMC1B, TCEAL4, KRT2, PYGO2, FLNB, PRDM15, MMS19, SYF2, BCL11B, GMFB, WASHC2C, HNRNPA3, SEM1, PAFAH1B3,
FLI1, OTULIN, DYNC2I2, PANX2, ZNF512, TRIM44, MED9, TBCE, LGALSL, GOLGB1, FARSB, LRG1, BICD2, PBRM1, SLC25A10, RPL14, PNPO, MTCH2, PRKCD, PLEKHA1, UAP1, GGCT, ZNF410, NOL7, GNAI1,
GMPPA, PES1, NCBP3, KIF20B, SNRPD3, AKAP11, RNF214, LPIN3, BDH2, CENPS, SCEL, ATG12, ERAP1, PTEN, EML4, E2F5, SH3BGRL, FAU, AURKAIP1, KPNA4, IDH1, HEXIM2, RC3H1, CNBP, THOC3,
HSPD1, HLA-A, TACC1, CHMP1B, SIRAL1, ZSCAN26, PEX16, KTN1, LEMD3, CTNNBIP1, MAP2K2, NQO2, VIL1, DOCK1, METTL13, TMEM126A, CDC26, ANAPC16, NLRX1, POLDIP2, KHSRP, LAS1L, CLGN, MRPS12, DGKD,
AKAP1, SVIL, GPD1L, MRPL27, GOLGA7B, SFN, HMCES, TRAPPC12, HAGH, ACBD7, TBC1D9, DOCK7, BRK1, PPIF, POLE, NNT, LUZP1, DDAH2, CD59, EPN1, MCM5, CDS1, AGK, FOXO3, MGAT4B,
ZFP36L1, EEF1A1P5, GLTP, CALCOCO2, RAB2A, F8A1, LCMT1, PIAS2, GALK1, SMARCC1, RERE, SPRED1, MRPL33, NFKB2, CEP192, TRA2A, DNAJC9, ITGB4, EZR, WIZ, AKR7A2, OLA1, COL11A1, RHOA, RPL7,
ATG3, SMC2, MLH1, ESRRA, DOCK11, CHMP5, PPP1R16A, HMGN3, CTSB, CDK5RAP2, CCDC43, CAT, CRACDL, NCAPD2, LXN, RTF2, ANTXR1, OGFR, BLZF1, RPS7, SH3BP5, CRYZL1, SAMD9L, SMARCA5, COPZ1,
MCM3, UBE2C, MAP7D3, SNX3, ANKRD17, SCARB1, RUSF1, MAN2B1, ADAMTSL4, RPS15A, FAM169A, ABCE1, EIF4B, DNAJC8, UBE2L3, CENPV, GMPPB, ADK, ADI1, GNL3L, SPAST, HSP90AB1, DOCK8, PCYT1A, ELAVL1,
NUP210, CLCN6, C19orf53, ANKRD13D, NDUFS6, UBTF, HDIP1, PLS1, DENND4C, THOC1, UBE2NL, LHPP, CEP63, PKM, DDX42, BIN2, INSR, PRSS8, CTSD, MTRF1, ANP32B, MRPS25, RBBP5, YTHDF2, MAPK3,
ARL2BP, NUFIP2, ULK1, MTA1, BAHD1, MTHFR, HLA-DRB3, SEC63, STRN3, KSR1, CCDC9B, GCC2, RPL37, ANO10, RPIA, IFT81, PML, KIF3B, SERPINB8, FLVCR1, KLF3, LZTS3, TSLIG1, UBE2D2, NPC1,
NUP155, NDRG3, SPATS2, DMTN, LTA4H, BOD1, ULBP1, NDRG1, BCL9, SRP19, SPPL2B, SF3B6, APOL2, CCDC25, SOX9, BROX, ELAPOR1, NKIRAS2, MED22, C9orf40, TRIP10, TNIP2, DYNLT3, APOO, MDC1,
UBASH3A, USP39, ITGB8, TTPAL, KLHL36, PLCG2, PTPA, STAP2, MAPK1, LNX2, CHMP7, SORT1, PNPLA4, BABAM1, LYPLA2, SOD2, HMGCS1, MCTP2

Gene set: SCC25_UPPER_AERODIGESTIVE_TRACT
Oral Cavity Squamous Cell Carcinoma cell line (Cancer Cell Line Encyclopedia)
Link: https://depmap.org/portal/cell_line/SCC25_UPPER_AERODIGESTIVE_TRACT
